Organism: Mus musculus
Source: MSigDB 2026.2.Mm, Mammalian Phenotype Ontology

Members (8):
Il13, Il17ra, Il17rb, Il1rl2, Il23r, Il25, Il36g, Nfil3

Gene list: MP_DECREASED_INTERLEUKIN_9_SECRETION
reduction in the production or release of a multifunctional cytokine secreted by primarily by activated TH2 cells that may play a role as a regulator of allergic inflammation, and has been shown to enhance the growth and differentiation of mast cells, and can act on a variety of other immune cells
Exact source: MP:0008712
